ADEL(WBbt:0004009)
Caenorhabditis elegans, WormEnrichr library Anatomic Associations WormBase 2018

Set type: genes associated with an anatomical structure

Genes (31):
asic-1, atat-2, bas-1, cam-1, cat-1, cat-2, ceh-20, ceh-40, che-7, daf-7, dat-1, dop-2, dyf-11, egl-36, egl-43, exp-1, gpa-14, hlh-13, ida-1, inx-7, mapk-15, mir-124, ncr-1, octr-1, pdf-1,
snf-3, sulp-2, tsp-17, tyra-3, unc-103, unc-9
